# resistance to tert-butyl hydroperoxide (part 1 of 3)

Organism: Schizosaccharomyces pombe
Source: PomBase single-locus phenotype annotations

An increased chemical resistance phenotype observed in the vegetative growth phase of the life cycle in which cells grow in the presence of a higher concentration of tert-butyl hydroperoxide (TBHP or t-BOOH) than normal.

Genes whose perturbation gives this phenotype (1207):
- ale1: ale1delta (deletion, cell growth assay) PMID:37787768
- lsk1: lsk1delta (deletion, cell growth assay) PMID:37787768
- cid16: cid16delta (deletion, cell growth assay) PMID:37787768
- pom2 (DYRK family protein kinase Pom2): pom2delta (deletion, cell growth assay) PMID:37787768
- arz1: arz1delta (deletion, cell growth assay) PMID:37787768
- ptr2: ptr2delta (deletion, cell growth assay) PMID:37787768
- SPOM_SPBPB10D8.05C: ssu2delta (deletion, cell growth assay) PMID:37787768
- sdh6: sdh6delta (deletion, cell growth assay) PMID:37787768
- hob1: hob1delta (deletion, cell growth assay) PMID:37787768
- mdh1: mdh1delta (deletion, cell growth assay) PMID:37787768
- git3: git3delta (deletion, cell viability assay) PMID:34984977
- SPOM_SPCC1259.08: SPCC1259.08delta (deletion, cell growth assay) PMID:37787768
- sla1: sla1delta (deletion, cell growth assay) PMID:37787768
- rfp2: rfp2delta (deletion, cell growth assay) PMID:37787768
- uds1: uds1delta (deletion, cell growth assay) PMID:37787768
- SPOM_SPAC922.05C (transporter): SPAC922.05cdelta (deletion, cell growth assay) PMID:37787768
- SPOM_SPAC4A8.02C (uncharacterized protein): SPAC4A8.02cdelta (deletion, cell growth assay) PMID:37787768
- naa35: naa35delta (deletion, cell growth assay) PMID:37787768
- pal2: pal2delta (deletion, cell growth assay) PMID:37787768
- ima1: ima1delta (deletion, cell growth assay) PMID:37787768
- SPOM_SPBC16A3.12C: SPBC16A3.12cdelta (deletion, cell growth assay) PMID:37787768
- ppr8: ppr8delta (deletion, cell growth assay) PMID:37787768
- SPOM_SPAPB1E7.08C: SPAPB1E7.08cdelta (deletion, cell growth assay) PMID:37787768
- SPOM_SPBPB10D8.01: SPBPB10D8.01delta (deletion, cell growth assay) PMID:37787768
- atg13: atg13delta (deletion, cell growth assay) PMID:37787768
- SPOM_SPCC191.05C: SPCC191.05cdelta (deletion, cell growth assay) PMID:37787768
- rnh1: rnh1delta (deletion, cell growth assay) PMID:37787768
- omh4: omh4delta (deletion, cell growth assay) PMID:37787768
- SPOM_SPAC15E1.02C: SPAC15E1.02cdelta (deletion, cell growth assay) PMID:37787768
- SPOM_SPAC23C4.09C: SPAC23C4.09cdelta (deletion, cell growth assay) PMID:37787768
- SPOM_SPAC2F3.07C (uncharacterized protein): SPAC2F3.07cdelta (deletion, cell growth assay) PMID:37787768
- pnn1: pnn1delta (deletion, cell growth assay) PMID:37787768
- nrd1: nrd1delta (deletion, cell growth assay) PMID:37787768
- SPOM_SPAC11D3.18C: SPAC11D3.18cdelta (deletion, cell growth assay) PMID:37787768
- SPOM_SPAC4F10.16C: SPAC4F10.16cdelta (deletion, cell growth assay) PMID:37787768
- SPOM_SPBC83.19C: SPBC83.19cdelta (deletion, cell growth assay) PMID:37787768
- cyp7: cyp7delta (deletion, cell growth assay) PMID:37787768
- cmb1: cmb1delta (deletion, cell growth assay) PMID:37787768
- SPOM_SPBC16E9.02C (CUE domain protein): SPBC16E9.02cdelta (deletion, cell growth assay) PMID:37787768
- dsd1: dsd1delta (deletion, cell growth assay) PMID:37787768
- slm1: slm1delta (deletion, cell growth assay) PMID:37787768
- SPOM_SPBC11C11.06C: mom14delta (deletion, cell growth assay) PMID:37787768
- ssr3: ssr3delta (deletion, cell growth assay) PMID:37787768
- SPOM_SPCC191.01: SPCC191.01delta (deletion, cell growth assay) PMID:37787768
- SPOM_SPAC11D3.17: SPAC11D3.17delta (deletion, cell growth assay) PMID:37787768
- SPOM_SPAC630.04C: SPAC630.04cdelta (deletion, cell growth assay) PMID:37787768
- meu26: meu26delta (deletion, cell growth assay) PMID:37787768
- thp1: thp1delta (deletion, cell growth assay) PMID:37787768
- SPOM_SPAC26F1.08C: SPAC26F1.08cdelta (deletion, cell growth assay) PMID:37787768
- abc4: abc4delta (deletion, cell growth assay) PMID:37787768
- ssa1: ssa1delta (deletion, cell growth assay) PMID:37787768
- pth3: pth3delta (deletion, cell growth assay) PMID:37787768
- atg4: atg4delta (deletion, cell growth assay) PMID:37787768
- SPOM_SPAC521.03: SPAC521.03delta (deletion, cell growth assay) PMID:37787768
- SPOM_SPAPB24D3.03: agm2delta (deletion, cell growth assay) PMID:37787768
- sfp47: sfp47delta (deletion, cell growth assay) PMID:37787768
- exo70: exo70delta (deletion, cell growth assay) PMID:37787768
- tif452: tif452delta (deletion, cell growth assay) PMID:37787768
- SPOM_SPAC14C4.04: SPAC14C4.04delta (deletion, cell growth assay) PMID:37787768
- SPOM_SPCC24B10.02C: SPCC24B10.02cdelta (deletion, cell growth assay) PMID:37787768
- dus2: dus2delta (deletion, cell growth assay) PMID:37787768
- bdf1: bdf1delta (deletion, cell growth assay) PMID:37787768
- oxs1 (oxidative stress transcription coactivator/ribosome recycling protein Oxs1): oxs1delta (deletion, cell growth assay) PMID:37787768
- bcp1: bcp1+ (wild_type, Overexpression, cell growth assay) PMID:19229492
- SPOM_SPBC8E4.05C: SPBC8E4.05cdelta (deletion, cell growth assay) PMID:37787768
- hap2: hap2delta (deletion, cell growth assay) PMID:37787768
- pof15: pof15delta (deletion, cell growth assay) PMID:37787768
- ski3 (Ski complex TPR repeat subunit Ski3): ski3delta (deletion, cell growth assay) PMID:37787768
- eng1: eng1delta (deletion, cell growth assay) PMID:37787768
- abp2: abp2delta (deletion, cell growth assay) PMID:37787768
- SPOM_SPAC144.17C (6-phosphofructo-2-kinase): SPAC144.17cdelta (deletion, cell growth assay) PMID:37787768
- omh1: omh1delta (deletion, cell growth assay) PMID:37787768
- SPOM_SPBC28E12.02: SPBC28E12.02delta (deletion, cell growth assay) PMID:37787768
- SPOM_SPAC19B12.07C: SPAC19B12.07cdelta (deletion, cell growth assay) PMID:37787768
- ngl1: ngl1delta (deletion, cell growth assay) PMID:37787768
- SPOM_SPAC694.02 (DDL60-like DEAD/DEAH box helicase): SPAC694.02delta (deletion, cell growth assay) PMID:37787768
- emi5: sdh5delta (deletion, cell growth assay) PMID:37787768
- trx2 (thioredoxin Trx2): trx2delta (deletion, cell growth assay) PMID:27005325
- ort1: ort1delta (deletion, cell growth assay) PMID:37787768
- rps1402: rps1402delta (deletion, cell growth assay) PMID:37787768
- pdp1: pdp1delta (deletion, cell growth assay) PMID:37787768
- SPOM_SPAC4C5.03: SPAC4C5.03delta (deletion, cell growth assay) PMID:37787768
- sol1: sol1delta (deletion, cell growth assay) PMID:37787768
- odc1: odc1delta (deletion, cell growth assay) PMID:37787768
- siw14: siw14delta (deletion, cell growth assay) PMID:37787768
- bem46: bem46delta (deletion, cell growth assay) PMID:37787768
- fan1 (fanconi-associated nuclease 1): fan1delta (deletion, cell growth assay) PMID:37787768
- rad17: rad17delta (deletion, cell growth assay) PMID:37787768
- kin1: kin1delta (deletion, cell growth assay) PMID:37787768
- phx1 (DNA-binding transcription factor, stationary phase-specific Phx1): phx1delta (deletion, cell growth assay) PMID:37787768
- mug163: mug163delta (deletion, cell growth assay) PMID:37787768
- aat1 (amino acid permease): aat1delta (deletion, cell growth assay) PMID:37787768
- ppr10: ppr10delta (deletion, cell growth assay) PMID:37787768
- gga21: gga21delta (deletion, cell growth assay) PMID:37787768
- SPOM_SPAC18G6.12C: SPAC18G6.12cdelta (deletion, cell growth assay) PMID:37787768
- rdl2: rdl2delta (deletion, cell growth assay) PMID:37787768
- ppk13: ppk13delta (deletion, cell growth assay) PMID:37787768
- wtf10: wtf10delta (deletion, cell growth assay) PMID:37787768
- SPOM_SPCC1739.01: SPCC1739.01delta (deletion, cell growth assay) PMID:37787768
- rfp1: rfp1delta (deletion, cell growth assay) PMID:37787768
- mdl1 (peptide-transporting ATPase): mdl1delta (deletion, cell growth assay) PMID:37787768
- SPOM_SPAC1F12.10C: SPAC1F12.10cdelta (deletion, cell growth assay) PMID:37787768
- alr1: alr1delta (deletion, cell growth assay) PMID:37787768
- fmc1: fmc1delta (deletion, cell growth assay) PMID:37787768
- SPOM_SPBC557.05: SPBC557.05delta (deletion, cell growth assay) PMID:37787768
- cmc2: cmc1delta (deletion, cell growth assay) PMID:37787768
- atp2: atp2delta (deletion, cell growth assay) PMID:37787768
- SPOM_SPAC7D4.12C: SPAC7D4.12cdelta (deletion, cell growth assay) PMID:37787768
- SPOM_SPBC354.04: SPBC354.04delta (deletion, cell growth assay) PMID:37787768
- vms1: vms1delta (deletion, cell growth assay) PMID:37787768
- hac1: hac1delta (deletion, cell growth assay) PMID:37787768
- SPOM_SPCC1259.16: SPCC1259.16delta (deletion, cell growth assay) PMID:37787768
- nmd5: nmd5delta (deletion, cell growth assay) PMID:37787768
- rdh54: rdh54delta (deletion, cell growth assay) PMID:37787768
- mxr2: mxr2delta (deletion, cell growth assay) PMID:37787768
- SPOM_SPAC17A2.11: SPAC17A2.11delta (deletion, cell growth assay) PMID:37787768
- mtx1: mtx1delta (deletion, cell growth assay) PMID:37787768
- SPOM_SPBC106.03 (steroid dehydrogenase): SPBC106.03delta (deletion, cell growth assay) PMID:37787768
- SPOM_SPBC1683.04: ghf3delta (deletion, cell growth assay) PMID:37787768
- shd1: shd1delta (deletion, cell viability assay) PMID:34984977
- mug146: mug146delta (deletion, cell growth assay) PMID:37787768
- osh2: osh2delta (deletion, cell growth assay) PMID:37787768
- tam8: tam8delta (deletion, cell growth assay) PMID:37787768
- rbk1: rbk1delta (deletion, cell growth assay) PMID:37787768
- SPOM_SPAC6C3.03C: SPAC6C3.03cdelta (deletion, cell growth assay) PMID:37787768
- SPOM_SPBC8E4.04: SPBC8E4.04delta (deletion, cell growth assay) PMID:37787768
- cki1: cki1delta (deletion, cell growth assay) PMID:37787768
- pth4: pth4delta (deletion, cell growth assay) PMID:37787768
- btb2: btb2delta (deletion, cell growth assay) PMID:37787768
- gfh1: gfh1delta (deletion, cell growth assay) PMID:37787768
- oma1: oma1delta (deletion, cell growth assay) PMID:37787768
- iec1: iec1delta (deletion, cell growth assay) PMID:37787768
- for3: for3delta (deletion, cell growth assay) PMID:37787768
- SPOM_SPAC1B3.08: SPAC1B3.08delta (deletion, cell growth assay) PMID:37787768
- tcg1 (single-stranded telomeric-binding protein Tgc1): tcg1delta (deletion, cell growth assay) PMID:37787768
- vps55: vps55delta (deletion, cell growth assay) PMID:37787768
- rpl4302: rpl4302delta (deletion, cell growth assay) PMID:37787768
- rtr1 (RNA polymerase II CTD phosphatase Rtr1): rtr1delta (deletion, cell growth assay) PMID:37787768
- ade10: ade10delta (deletion, cell growth assay) PMID:37787768
- mns1: mns1delta (deletion, cell growth assay) PMID:37787768
- SPOM_SPAC694.04C: myg1delta (deletion, cell growth assay) PMID:37787768
- cir2: cir2delta (deletion, cell growth assay) PMID:37787768
- SPOM_SPAC688.16: SPAC688.16delta (deletion, cell growth assay) PMID:37787768
- iec3: iec3delta (deletion, cell growth assay) PMID:37787768
- rit1: rit1delta (deletion, cell growth assay) PMID:37787768
- ptn1: ptn1delta (deletion, cell growth assay) PMID:37787768
- xan1: xan1delta (deletion, cell growth assay) PMID:37787768
- osm1: osm1delta (deletion, cell growth assay) PMID:37787768
- muk1: muk1delta (deletion, cell growth assay) PMID:37787768
- pfl8: pfl8delta (deletion, cell growth assay) PMID:37787768
- SPOM_SPBC23G7.13C: SPBC23G7.13cdelta (deletion, cell growth assay) PMID:37787768
- cyk3 (cytokinesis protein Cyk3): cyk3delta (deletion, cell growth assay) PMID:37787768
- duc2: duc2delta (deletion, cell growth assay) PMID:37787768
- lem2: lem2delta (deletion, cell growth assay) PMID:37787768
- SPOM_SPAC7D4.05: SPAC7D4.05delta (deletion, cell growth assay) PMID:37787768
- lsg1: lsg1delta (deletion, cell growth assay) PMID:37787768
- mpf1 (meiotic PUF family protein 1): mpf1delta (deletion, cell growth assay) PMID:37787768
- gsk3: gsk3delta (deletion, cell growth assay) PMID:37787768
- dfg501 (mannan endo-1,6-alpha-mannosidase): dfg501delta (deletion, cell growth assay) PMID:37787768
- yme2: yme2delta (deletion, cell growth assay) PMID:37787768
- tlh2: tlh2delta (deletion, cell growth assay) PMID:37787768
- spn5: spn5delta (deletion, cell growth assay) PMID:37787768
- rps1502: rps1502delta (deletion, cell viability assay) PMID:34984977
- twf1: twf1delta (deletion, cell growth assay) PMID:37787768
- ptp4: ptp4delta (deletion, cell growth assay) PMID:37787768
- vsb1: vsb1delta (deletion, cell growth assay) PMID:37787768
- set9: set9delta (deletion, cell growth assay) PMID:37787768
- apc14: apc14delta (deletion, cell growth assay) PMID:37787768
- mug168: mug168delta (deletion, cell growth assay) PMID:37787768
- ctr1: ctr1delta (deletion, cell growth assay) PMID:37787768
- SPOM_SPBP4H10.16C: SPBP4H10.16cdelta (deletion, cell growth assay) PMID:37787768
- rpl6: rpl6delta (deletion, cell growth assay) PMID:37787768
- SPOM_SPAC23G3.05C: rax1delta (deletion, cell growth assay) PMID:37787768
- leu3: leu3delta (deletion, cell growth assay) PMID:37787768
- SPOM_SPAC10F6.14C: SPAC10F6.14cdelta (deletion, cell growth assay) PMID:37787768
- SPOM_SPAC16E8.18: SPAC16E8.18delta (deletion, cell growth assay) PMID:37787768
- snz1: snz1delta (deletion, cell growth assay) PMID:37787768
- paf1: paf1delta (deletion, cell growth assay) PMID:37787768
- set5: set5delta (deletion, cell growth assay) PMID:37787768
- SPOM_SPAC694.03: SPAC694.03delta (deletion, cell growth assay) PMID:37787768
- spt2: spt2delta (deletion, cell growth assay) PMID:37787768
- mgs1 (DNA replication ATPase): mgs1delta (deletion, cell growth assay) PMID:37787768
- SPOM_SPAC2F3.16: SPAC2F3.16delta (deletion, cell growth assay) PMID:37787768
- aga1: aga1delta (deletion, cell growth assay) PMID:37787768
- SPOM_SPAC688.03C: SPAC688.03cdelta (deletion, cell growth assay) PMID:37787768
- SPOM_SPCC576.02: SPCC576.02delta (deletion, cell growth assay) PMID:37787768
- pcf1: pcf1delta (deletion, cell growth assay) PMID:37787768
- grh1: grh1delta (deletion, cell growth assay) PMID:37787768
- bot1: bot1delta (deletion, cell viability assay) PMID:34984977
- sre2 (membrane-tethered transcription factor): sre2delta (deletion, cell growth assay) PMID:37787768
- ubi5: ubi5delta (deletion, cell growth assay) PMID:37787768
- SPOM_SPBC1773.04: SPBC1773.04delta (deletion, cell growth assay) PMID:37787768
- eft202: eft202delta (deletion, cell growth assay) PMID:37787768
- wee1: wee1delta (deletion, cell growth assay) PMID:37787768
- SPOM_SPAC1002.07C: sat1delta (deletion, cell growth assay) PMID:37787768
- gms2: gms2delta (deletion, cell growth assay) PMID:37787768
- sul1: sul1delta (deletion, cell growth assay) PMID:37787768
- atp12: atp12delta (deletion, cell growth assay) PMID:37787768
- get1: get1delta (deletion, cell growth assay) PMID:37787768
- caf1: caf1delta (deletion, cell growth assay) PMID:37787768
- dad2 (DASH complex subunit Dad2): dad2delta (deletion, cell viability assay) PMID:34984977
- sen1: sen1delta (deletion, cell growth assay) PMID:37787768
- elp1 (elongator subunit Iki3): elp1delta (deletion, cell viability assay) PMID:34984977; elp1delta (deletion, cell growth assay) PMID:37787768
- scn3 (TatD DNase family Scn1): scn3delta (deletion, cell growth assay) PMID:37787768
- rdl1 (RAD51D-like protein 1): rdl1delta (deletion, cell growth assay) PMID:37787768
- cmk2: cmk2delta (deletion, cell growth assay) PMID:37787768
- sut1: sut1delta (deletion, cell growth assay) PMID:37787768
- SPOM_SPAC212.01C (uncharacterized protein): SPAC212.01cdelta (deletion, cell growth assay) PMID:37787768
- tsc2: tsc2delta (deletion, cell growth assay) PMID:37787768
- spo3: spo3delta (deletion, cell growth assay) PMID:37787768
- eng2: eng2delta (deletion, cell growth assay) PMID:37787768
- met10: met10delta (deletion, cell growth assay) PMID:37787768
- SPOM_SPAC824.03C (uncharacterized protein): SPAC824.03cdelta (deletion, cell growth assay) PMID:37787768
- bis1: bis1delta (deletion, cell growth assay) PMID:37787768
- ppr2: ppr2delta (deletion, cell growth assay) PMID:37787768
- mug65: spo73delta (deletion, cell growth assay) PMID:37787768
- isp4: isp4delta (deletion, cell growth assay) PMID:37787768
- pho8: pho8delta (deletion, cell growth assay) PMID:37787768
- SPOM_SPBC337.11: SPBC337.11delta (deletion, cell growth assay) PMID:37787768
- irc20: irc20delta (deletion, cell growth assay) PMID:37787768
- mix23: mix23delta (deletion, cell growth assay) PMID:37787768
- atp19 (F0-ATPase subunit K): atp19delta (deletion, cell growth assay) PMID:37787768
- rpl26: rpl26delta (deletion, cell growth assay) PMID:37787768
- cek1: cek1delta (deletion, cell growth assay) PMID:37787768
- sdh8: sdh8delta (deletion, cell growth assay) PMID:37787768
- SPOM_SPBC16H5.12C: SPBC16H5.12cdelta (deletion, cell growth assay) PMID:37787768
- myh1: myh1delta (deletion, cell growth assay) PMID:37787768
- hip4: hip4delta (deletion, cell growth assay) PMID:37787768
- SPOM_SPBC1683.02: dea3delta (deletion, cell growth assay) PMID:37787768
- SPOM_SPAC23H3.04: SPAC23H3.04delta (deletion, cell growth assay) PMID:37787768
- wdr83: wdr83delta (deletion, cell growth assay) PMID:37787768
- SPOM_SPBC543.02C: SPBC543.02cdelta (deletion, cell growth assay) PMID:37787768
- rps2402: rps2402delta (deletion, cell viability assay) PMID:34984977
- mss1 (GTPase mss1): mss1delta (deletion, cell growth assay) PMID:37787768
- SPOM_SPCC584.03C: SPCC584.03cdelta (deletion, cell growth assay) PMID:37787768
- srk1: srk1delta (deletion, cell growth assay) PMID:37787768
- dbl1: dbl1delta (deletion, cell growth assay) PMID:37787768
- rps1501: rps1501delta (deletion, cell growth assay) PMID:37787768
- rpl1603: rpl1603delta (deletion, cell growth assay) PMID:37787768
- wss1: wss1delta (deletion, cell growth assay) PMID:37787768
- kgd1: kgd1delta (deletion, cell viability assay) PMID:34984977; kgd1delta (deletion, cell growth assay) PMID:37787768
- acl2: acl2delta (deletion, cell growth assay) PMID:37787768
- gid5: gid5delta (deletion, cell growth assay) PMID:37787768
- toe4: toe4delta (deletion, cell growth assay) PMID:37787768
- ugp1: ugp1delta (deletion, cell growth assay) PMID:37787768
- atg44: atg44delta (deletion, cell growth assay) PMID:37787768
- ssp2 (AMP-activated serine/threonine-protein kinase catalytic subunit Ssp2): ssp2delta (deletion, cell growth assay) PMID:37787768
- gcn3: gcn3delta (deletion, cell growth assay) PMID:37787768
- mug27: mug27delta (deletion, cell growth assay) PMID:37787768
- SPOM_SPAC15A10.06: nhx1delta (deletion, cell growth assay) PMID:37787768
- mrx11 (uncharacterized protein): mrx11delta (deletion, cell growth assay) PMID:37787768
- thi1: thi1delta (deletion, cell growth assay) PMID:37787768
- fbp1: fbp1delta (deletion, cell growth assay) PMID:37787768
- pus4: pus4delta (deletion, cell growth assay) PMID:37787768
- sor1: sor1delta (deletion, cell growth assay) PMID:37787768
- bqt3: bqt3delta (deletion, cell growth assay) PMID:37787768
- SPOM_SPCC777.02: SPCC777.02delta (deletion, cell growth assay) PMID:37787768
- sod2: sod2delta (deletion, cell growth assay) PMID:37787768
- cbp6: cbp6delta (deletion, cell growth assay) PMID:37787768
- nht1: nht1delta (deletion, cell growth assay) PMID:37787768
- hry1: hry1delta (deletion, cell growth assay) PMID:37787768
- SPOM_SPAC16E8.17C: sca1delta (deletion, cell growth assay) PMID:37787768
- iss9: iss9delta (deletion, cell growth assay) PMID:37787768
- nif1: nif1delta (deletion, cell growth assay) PMID:37787768
- rps403: rps403delta (deletion, cell growth assay) PMID:37787768
- mfm2: mfm2delta (deletion, cell growth assay) PMID:37787768
- elp6: elp6delta (deletion, cell viability assay) PMID:34984977
- msc1: msc1delta (deletion, cell growth assay) PMID:37787768
- flx1: flx1delta (deletion, cell growth assay) PMID:37787768
- akr7: akr7delta (deletion, cell growth assay) PMID:37787768
- ptl2: ptl2delta (deletion, cell growth assay) PMID:37787768
- plr1 (pyridoxal reductase Plr1): plr1delta (deletion, cell growth assay) PMID:37787768
- tpp1: tpp1delta (deletion, cell viability assay) PMID:34984977; tpp1delta (deletion, cell growth assay) PMID:37787768
- trs8502 (TRAPP III complex subunit Trs8502): trs8502delta (deletion, cell growth assay) PMID:37787768
- mug2: mug2delta (deletion, cell growth assay) PMID:37787768
- cdk11 (Cdk11-cyclinL compex kinase subunit Cdk11): cdk11delta (deletion, cell growth assay) PMID:37787768
- SPOM_SPAC1F7.11C: SPAC1F7.11cdelta (deletion, cell growth assay) PMID:37787768
- dnm1: dnm1delta (deletion, cell growth assay) PMID:37787768
- phb1: phb1delta (deletion, cell growth assay) PMID:37787768
- tum1: tum1delta (deletion, cell growth assay) PMID:37787768
- oss1: oss1delta (deletion, cell growth assay) PMID:37787768
- mde7: mde7delta (deletion, cell growth assay) PMID:37787768
- por1: por1delta (deletion, cell growth assay) PMID:37787768
- ips1: ips1delta (deletion, cell growth assay) PMID:37787768
- SPOM_SPBC12C2.04: SPBC12C2.04delta (deletion, cell growth assay) PMID:37787768
- SPOM_SPBC3H7.05C: acn1delta (deletion, cell growth assay) PMID:37787768
- pyp2: pyp2delta (deletion, cell growth assay) PMID:37787768
- mug110: mug110delta (deletion, cell growth assay) PMID:37787768
- sec74: sec74delta (deletion, cell growth assay) PMID:37787768
- hrd1 (synviolin family ubiquitin-protein ligase Hrd1): hrd1delta (deletion, cell growth assay) PMID:37787768
- SPOM_SPBPB2B2.14C (uncharacterized protein): SPBPB2B2.14cdelta (deletion, cell growth assay) PMID:37787768
- hnt1: hnt1delta (deletion, cell growth assay) PMID:37787768
- SPOM_SPBC530.02: SPBC530.02delta (deletion, cell growth assay) PMID:37787768
- SPOM_SPAPB24D3.07C: SPAPB24D3.07cdelta (deletion, cell growth assay) PMID:37787768
- rsc1: rsc1delta (deletion, cell growth assay) PMID:37787768
- SPOM_SPAC11E3.12: SPAC11E3.12delta (deletion, cell growth assay) PMID:37787768
- SPOM_SPAC2E12.03C (vacuolar basic amino acid transmembrane transporter): SPAC2E12.03cdelta (deletion, cell growth assay) PMID:37787768
- atg17: atg17delta (deletion, cell growth assay) PMID:37787768
- SPOM_SPBC530.11C: SPBC530.11cdelta (deletion, cell growth assay) PMID:37787768
- aha1: aha1delta (deletion, cell growth assay) PMID:37787768
- arg5: arg5delta (deletion, cell growth assay) PMID:37787768
- gem1: gem1delta (deletion, cell growth assay) PMID:37787768
- pdc202: pdc202delta (deletion, cell growth assay) PMID:37787768
- ppk15: ppk15delta (deletion, cell growth assay) PMID:37787768
- saw1: saw1delta (deletion, cell growth assay) PMID:37787768
- arp10: arp10delta (deletion, cell growth assay) PMID:37787768
- SPOM_SPBC18E5.10: SPBC18E5.10delta (deletion, cell viability assay) PMID:34984977
- sdu1: sdu1delta (deletion, cell growth assay) PMID:37787768
- SPOM_SPBC20F10.03: SPBC20F10.03delta (deletion, cell viability assay) PMID:34984977; SPBC20F10.03delta (deletion, cell growth assay) PMID:37787768
- vid27: vid27delta (deletion, cell growth assay) PMID:37787768
- dis32: dis32delta (deletion, cell growth assay) PMID:37787768
- pdi2: pdi2delta (deletion, cell growth assay) PMID:37787768
- sap14: sap14delta (deletion, cell growth assay) PMID:37787768
- rif1 (telomere length regulator Rif1): rif1delta (deletion, cell growth assay) PMID:37787768
- mok12 (spore wall alpha-1,3-glucan synthase Mok12): mok12delta (deletion, cell growth assay) PMID:37787768
- gal10: gal10delta (deletion, cell growth assay) PMID:37787768
- spa2: spa2delta (deletion, cell growth assay) PMID:37787768
- zip2: zip2delta (deletion, cell growth assay) PMID:37787768
- pls1: pls1delta (deletion, cell growth assay) PMID:37787768
- hst2: hst2delta (deletion, cell growth assay) PMID:37787768
- pdp2: pdp2delta (deletion, cell growth assay) PMID:37787768
- mfm3: mfm3delta (deletion, cell growth assay) PMID:37787768
- syj2: syj2delta (deletion, cell growth assay) PMID:37787768
- mei4: mei4delta (deletion, cell growth assay) PMID:37787768
- SPOM_SPAC24H6.13: SPAC24H6.13delta (deletion, cell growth assay) PMID:37787768
- SPOM_SPBPB7E8.02: SPBPB7E8.02delta (deletion, cell growth assay) PMID:37787768
- rps402 (40S ribosomal protein eS4): rps402delta (deletion, cell growth assay) PMID:37787768
- rti1: rti1delta (deletion, cell growth assay) PMID:37787768
- SPOM_SPBC36.01C (spermidine family transporter): SPBC36.01cdelta (deletion, cell growth assay) PMID:37787768
- rpt6: rpt6delta (deletion, cell growth assay) PMID:37787768
- mil1: mil1delta (deletion, cell growth assay) PMID:37787768
- SPOM_SPAC29B12.13: SPAC29B12.13delta (deletion, cell growth assay) PMID:37787768
- rec8: rec8delta (deletion, cell growth assay) PMID:37787768
- SPOM_SPCC569.03: SPCC569.03delta (deletion, cell growth assay) PMID:37787768
- mug182: mug182delta (deletion, cell growth assay) PMID:37787768
- ubx4: ubx4delta (deletion, cell growth assay) PMID:37787768
- SPOM_SPAC17G6.03: efn3delta (deletion, cell growth assay) PMID:37787768
- psl1: psl1delta (deletion, cell growth assay) PMID:37787768
- mug97: mug97delta (deletion, cell growth assay) PMID:37787768
- rga3: rga3delta (deletion, cell growth assay) PMID:37787768
- idp1: idp1delta (deletion, cell growth assay) PMID:37787768
- kpa1: kpa1delta (deletion, cell growth assay) PMID:37787768
- hip1: hip1delta (deletion, cell growth assay) PMID:37787768
- yip12: yip12delta (deletion, cell growth assay) PMID:37787768
- puf5: puf5delta (deletion, cell growth assay) PMID:37787768
- atd3: atd3delta (deletion, cell growth assay) PMID:37787768
- SPOM_SPNCRNA.189: SPNCRNA.189delta (deletion, cell growth assay) PMID:34984977
- fmt1: fmt1delta (deletion, cell growth assay) PMID:37787768
- SPOM_SPAC1687.08: SPAC1687.08delta (deletion, cell growth assay) PMID:37787768
- SPOM_SPAC2E1P3.01: SPAC2E1P3.01delta (deletion, cell growth assay) PMID:37787768
- ppi1: ppi1delta (deletion, cell growth assay) PMID:37787768
- csi2: csi2delta (deletion, cell growth assay) PMID:37787768
- dcw1 (mannan endo-1,6-alpha-mannosidase): dcw1delta (deletion, cell growth assay) PMID:37787768
- saf4: saf4delta (deletion, cell growth assay) PMID:37787768
- ctf8: ctf8delta (deletion, cell growth assay) PMID:37787768
- vtc4: vtc4delta (deletion, cell growth assay) PMID:37787768
- txl1: txl1delta (deletion, cell growth assay) PMID:37787768
- tho7: tho7delta (deletion, cell growth assay) PMID:37787768
- fsh2: fsh2delta (deletion, cell growth assay) PMID:37787768
- mug96: mug96delta (deletion, cell growth assay) PMID:37787768
- ach1: ach1delta (deletion, cell growth assay) PMID:37787768
- bhd1: bhd1delta (deletion, cell growth assay) PMID:37787768
- SPOM_SPBC14F5.10C: SPBC14F5.10cdelta (deletion, cell growth assay) PMID:37787768
- bzz1 (diacylglycerol-binding protein Bzz1): bzz1delta (deletion, cell growth assay) PMID:37787768
- pho4: pho4delta (deletion, cell growth assay) PMID:37787768
- sir2: sir2delta (deletion, cell growth assay) PMID:37787768
- mrpl39: mrpl39delta (deletion, cell growth assay) PMID:37787768
- ndi1: ndi1delta (deletion, cell growth assay) PMID:37787768
- afg1: afg1delta (deletion, cell growth assay) PMID:37787768
- SPOM_SPAC688.12C: SPAC688.12cdelta (deletion, cell growth assay) PMID:37787768
- crn1: crn1delta (deletion, cell growth assay) PMID:37787768
- ltc2: ltc2delta (deletion, cell growth assay) PMID:37787768
- SPOM_SPCC417.09C: sdr1delta (deletion, cell growth assay) PMID:37787768
- atp4: atp4delta (deletion, cell growth assay) PMID:37787768
- tps1: tps1delta (deletion, cell growth assay) PMID:37787768
- mrh5 (RNA helicase): mrh5delta (deletion, cell growth assay) PMID:37787768
- SPOM_SPCC1450.12 (uncharacterized protein): SPCC1450.12delta (deletion, cell growth assay) PMID:37787768
- abp1: abp1delta (deletion, cell growth assay) PMID:37787768
- hta1: hta1delta (deletion, cell growth assay) PMID:37787768
- sgo1 (shugoshin Sgo1): sgo1delta (deletion, cell growth assay) PMID:37787768
- mic19: mic19delta (deletion, cell growth assay) PMID:37787768
- npg1 (GTPase regulator): npg1delta (deletion, cell growth assay) PMID:37787768
- SPOM_SPBC530.15C: shp2delta (deletion, cell growth assay) PMID:37787768
- SPOM_SPNCRNA.1130: SPNCRNA.1130+ (wild_type, Overexpression, cell growth assay) PMID:34984977
- chz1: chz1delta (deletion, cell growth assay) PMID:37787768
- ats1: ats1delta (deletion, cell growth assay) PMID:37787768
- rps502: rps502delta (deletion, cell growth assay) PMID:37787768
- SPOM_SPAC57A7.05: SPAC57A7.05delta (deletion, cell growth assay) PMID:37787768
- SPOM_SPAC29E6.09: SPAC29E6.09delta (deletion, cell growth assay) PMID:37787768
- qng1: qng1delta (deletion, cell growth assay) PMID:37787768
- atp23: atp23delta (deletion, cell growth assay) PMID:37787768
- nca2: nca2delta (deletion, cell growth assay) PMID:37787768
- trm112: trm112delta (deletion, cell growth assay) PMID:37787768
- tal1: tal1delta (deletion, cell growth assay) PMID:37787768
- ure2: ure2delta (deletion, cell growth assay) PMID:37787768

Identifier: FYPO:0003383
Synonyms: resistance to 2-methyl-prop-2-yl-hydroperoxide; resistance to t-BOOH; resistance to TBHP; resistance to tert-butyl hydroperoxide during vegetative growth; resistant to tert-butyl hydroperoxide
Parent terms: is a increased resistance to chemical during vegetative growth
